Factor: Pbrm1 (polybromo 1)
Species: Mus musculus
Database: ChIP-Atlas target genes
Method: ChIP-seq peaks within 1 kb of the transcription start site, averaged over public experiments; at most 1,000 genes are listed

Genes ranked by mean peak score (1000):
Sspn, Clptm1, Oasl1, Pole3, 4933430I17Rik, Fyco1, Aga, Asmt, Ccnt1, Wdr77, Atp5pb, Ppp4r3b, Atp5mc1, Cltc, Ndufb5, Mrpl47, Cdk12, Kbtbd3, Aasdhppt, Med6, Get4, Prkcsh, Odad3, Ttc32, Usp5,
Cdca3, Crebl2, Kdm3a, Rbm39, Atf2, Txnl4b, Dhx38, Ap2a1, Hnrnpc, P4hb, Pop7, Xpc, Lsm3, Mtrex, Dhx29, Usp22, Nuf2, Vps29, Rad9b, Sh3gl1, Gorasp2, Dynlt2a2, Dynlt2a3, Pafah2, Cables2,
Abcf2, Ifrd2, Rpl3, Rab40c, Prcc, Tssc4, Calcoco1, Pnkd, Gspt1, Rab1a, Rab5b, Nop14, Grk4, Dgat1, Kmt5c, G3bp1, Virma, Naa38, Cyb5d1, Ube2d3, Tcte3, Actr3, Unk, Rmnd5a, Aamp,
Paip2b, Leprot, Calm3, Zfp143, Ermardl1, Stat3, Rab8a, Usp1, Kifc1, Usp36, Ergic2, Rab33b, Dync1i2, Spsb3, Nubp2, Gipc1, Tom1l2, Drc3, M6pr, Cdk5rap2, Mxd1, Ppp1r15b, Srrm2, Ermardl2, Retsat,
Elmod3, Abtb1, Nudt15, Hexim2, Ddx41, Ssbp1, Yif1b, Timm13, Otud6b, Ints13, Fgfr1op2, Tcf3, Mtmr4, Setd3, Ccnk, Etfrf1, Dnai7, Dnpep, Pdap1, Bud31, Slc25a32, Dcaf13, Stip1, Snx17, Rap2a,
Eif2b4, Khsrp, Pin1, Zfp574, Ccnt2, Snd1, Cpeb4, Pja2, Eif2ak3, Xpnpep3, St13, Ing4, Bsdc1, Nol8, Cenpp, Septin7, Lrch4, Hspa8, Brpf1, Zbtb5, Clasp1, Aph1a, Stt3a, Rps12, Glrx5,
Hjurp, A730008H23Rik, Get1, Crocc, Ska2, Prr11, Gar1, Fnbp4, Dnajc16, Trim45, Tomm40, Hip1, Tcp1, Mrpl18, Fdxr, Scaf1, Crebzf, Tsnaxip1, Ranbp10, Ift27, Rab5if, Pdia4, Rpl27, Wbp11, BC049715,
Sugct, Mplkip, Mff, Ikzf5, Acadsb, 9430015G10Rik, Upf2, Usp20, BC005624, Gid8, Dido1, Nudt5, Cdc123, Ahcyl2, Map3k3, Serf2, Ptbp1, Ilf3, Tbccd1, Dnajb11, Chmp7, Rps3a1, Mccc1, Stk25, Htra2,
Cnot10, Dohh, Adss, Aebp2, Serpini1, Pdcd10, Ttc41, Hsp90b1, Ddx50, Tmed2, Sertad2, Rangap1, Mmachc, Ccdc163, Dnajb4, Slc25a42, Creb3l2, Uvrag, Osbp, Styxl1, Mdh2, Katnb1, Ppm1b, Fhip1b, Rab6a,
Map3k14, Kdm5c, Chordc1, Dars2, Rps19, Hsd17b12, Armc1, Dact3, Cstf2t, Tarbp2, Copz1, Ppme1, C2cd3, Tmem60, Phtf2, Tnpo2, Fntb, Sec16a, Ercc6l2, Chmp6, Smarcal1, Ep400, Fubp1, Zfp317, Arhgap11a,
Ccni, 2010109A12Rik, Acin1, 1700123O20Rik, Rsbn1, Tsga10, Zfp607b, Oaz1, Ngdn, Wdr75, Hnrnpa3, Mfsd8, Wdfy2, Mtmr10, Kdm4b, Edem3, Chmp4b, Ift140, Cramp1, Psmd5, Cfap20, Nelfa, Tars1, Sacm1l, Rps26,
Naa35, Stxbp4, Cox11, Gnb2, Rbm25, Ints9, Hmbox1, Cacybp, Arhgap35, Hbp1, Xpo1, Arfgap2, Rnf7, Ttc14, Evi5l, Tmem250, Rsrc2, Leng8, Kntc1, Map3k12, Cnot3, Cops4, Banp, Tmtc3, Cep290,
N4bp2l2, Gpn3, Fam216a, Cdk5, Ap1g1, Kifc5b, Crem, Pip4p1, Tpr, Odr4, H2az2, Fam76a, Casp8ap2, Snrpc, Cyth2, Kmt2a, Btrc, Rrm1, Camta1, Prrc2a, Sp1, Denr, Arf2, Ndufs1, Eef1b2,
Srr, Spty2d1, Smg6, Dctpp1, Mxd4, Calr, Zfp142, Samd4b, Gmfg, Bcs1l, Slmap, Mrps14, Usp48, Tial1, Opa1, Phb2, Emg1, Ppp6c, Creld2, Alg12, Gtpbp1, Rcan1, Emsy, Mvk, Mmab,
Bcl10, Nptn, Kat7, Smarcd2, Psmd3, Pabpn1, Fzr1, Cep63, Anapc13, Stk11, Map4, Tbc1d10b, Mylpf, Tcta, Rhoa, Thrap3, Erdr1x, Atg4c, Hibch, Gatad2a, Vkorc1l1, Cic, Asxl1, Ddx23, Kdm5a,
Zfp367, Ttll5, Erg28, Stk32c, Lrrc27, Ccng2, Parp3, Apoa2, Pcf11, Atg2a, Cct5, Atpsckmt, Psph, Cct6a, Csnk1g2, Eif4b, Ddost, Smndc1, Cdc34, Limk1, Acaa1a, Rpl34-ps1, Rpl34, Sde2, Abhd4,
Asb7, Gpatch8, Mapkbp1, Nktr, Wbp1l, Mknk2, Borcs7, Plag1, Rpl13a, Utp18, Mbtd1, Asf1b, Khdc4, Hmgb2, Tubb4b, Gatad2b, Cdc5l, Tomm40l, Phf12, Ccar1, Grk6, Rbbp5, Dad1, Ube2n, Zfp654,
Cggbp1, Rpa2, Pemt, Tomt, Lamtor1, Eif2s3x, Calu, Hapstr1, Rrp9, Pyroxd1, Usp32, Anapc15, Ptma, Fxr2, Rpl37, Ermard, Mob3a, Izumo4, Arid4a, Mis12, Derl2, Abhd16a, Hsph1, Ggps1, Arid4b,
Gtf2b, Trmt2a, Ranbp1, Scrib, Max, Mlec, Sesn3, Eif2s1, Atp6v1d, Zfp511, Tubgcp2, Rsf1, Aamdc, Phf14, Coxfa4, Ankrd11, Etfdh, 4930579G24Rik, Slc25a11, Rnf167, Trappc8, Eif1ad, Banf1, Zc3h6, Hinfp,
Rpl26, Map2k7, Asph, Ubp1, Rbm15, Phb1, Hmgn1, Smg7, Srgap2, Fam72a, Tmem129, Tacc3, Phf13, Nub1, Mtf2, Rmnd1, Dcph1, Fbrs, Eif3f, Arrdc4, Wwox, Ints6, Qtrt2, Ccdc191, Cap1,
Rhbdd3, Narf, Ewsr1, Gpbp1, Marf1, Mapkapk5, Desi2, Fitm2, C87436, Mageb3, Ctdspl2, Pnisr, Slc35b1, Rtf2, Heatr1, AW549877, Pcmtd1, Wbp2, Klhl18, Kif9, Baz1b, Trappc2b, Zfyve19, Vps26c, Dnajc17,
Trrap, Sec31a, Kctd9, Cdca2, Cuta, Epg5, Hspa9, Eef1g, Cdv3, Lin52, Cactin, Aldh6a1, Ell, Inpp5k, Mrpl17, Cipc, Chd8, Kpna3, Rwdd1, Cand1, Wdpcp, Ubb, Mdh1, Ppp6r3, Vmn2r4,
Eif4a1, Tbc1d23, Pigu, Slc35e1, Oard1, Nfya, Atf7, Copg1, Npc2, Isca2, Arf4, Zfp408, Traf7, Sass6, Kat6b, Capn15, Rps17, Dhodh, Hint3, Maz, Kpnb1, Exoc5, Bod1, Ap5m1, Trim41,
Sdhaf3, Gsk3b, Dynll1, Anks3, Dnaaf8, Zfp846, Sel1l, Ddx20, Pik3r3, Eif5a, Ctdsp2, Abhd18, Dcaf11, Tsc1, Srp54c, Srp54b, Vcp, Lman2, Hspa4, Hmgcs1, Huwe1, Brat1, Dnajb1, Gm2a, Kctd5,
Asxl2, Tada3, Pip4k2b, Arpc4, Sec23a, Pnn, Ing3, Pcnx3, Map3k11, Cdk11b, Slc39a9, Erh, Uba3, Mphosph9, Mtrfr, Shoc2, Bbip1, Lyrm7, Smdt1, Map3k7, Canx, Sptlc2, Cenpu, Pwwp2a, Cox7a2l,
Dnajb9, Ccdc9, Cbl, Bod1l, Chchd5, Btbd8, Ralbp1, Ppox, Nme1, Nedd8, Gmpr2, Pa2g4, Slc33a1, Myl12a, Hnrnpl, Eloc, Mbd3, Ankzf1, Tpp2, Myh9, Psmd9, Ccdc88a, Ankhd1, Mbtps1, Ube2d2a,
Sp2, Birc6, Fbxl19, Ubxn6, Hdgfl2, Rad51ap1, Gins2, Ferry3, Prkaca, Tcerg1, Dcaf15, Ncln, Serbp1, Oser1, Lmbr1l, Avpi1, Ufl1, Nudcd3, Myd88, Hnrnpk, Mlh1, Epm2aip1, Rhot1, Esyt2, Sharpin,
Maf1, Srp19, Camsap1, Ube2s, H2ac19, H2ac18, Uqcrh, Ubald2, Lrrc41, Arrdc2, Nudt9, Gtpbp2, Hagh, Fahd1, Clpx, Coa6, Rnpc3, Dguok, Rps6ka5, Etnk1, Cox5a, Mdc1, Mrps35, Actl6a, Mapk14,
Pcx, Xab2, Pet100, Micos10, Gid4, Med18, Cyld, Gna12, Usp28, Cox18, Tedc1, Ubald1, Rab11b, Gss, Diaph1, A430005L14Rik, Rpusd1, Chtf18, Ddx18, Sap130, Zfpm1, Sirt2, Ripk2, Nfkbib, Eaf2,
Ints3, Rspry1, Psme3ip1, Msh3, Dhfr, Pex7, Lsg1, Sbno1, Sirt6, Ankrd24, Dhx33, Ppip5k2, Gin1, Por, Ppm1l, Casp2, Hdlbp, Wipi1, Rps14, Colgalt1, Fra10ac1, Mcrs1, Ctdp1, H3c15, H3c14,
Dhx8, Srpra, Foxred1, Rmi1, Klf6, Nolc1, Srrm1, Slc39a13, Krr1, Hint2, Zbtb8os, Ubtd1, Rbbp4, Pgp, Mms19, Frg2f1, Foxj3, Trmt1l, Swt1, Ppp1ccb, Ppp1cc, Rps7, Pcm1, Mtmr14, Npat,
Atm, Sugp2, Armc6, Ppm1k, Serp1, Eif2a, Zswim4, Inpp5a, Tfpt, Prpf31, Sarnp, Ormdl2, Ccdc61, Ubxn1, Mgat1, Hdac4, Ccdc90b, Aaas, Nudcd1, Ist1, Eny2, Rer1, Pabpc1, Morn1, Sf3b2,
Rpl27a, Ythdf2, Tle4, Tef, Nmt1, Srsf10, Mrtfa, Capn10, Prmt5, Ndufa10, Ankrd54, Smg1, Kptn, Tbl2, Kpna6, Frg1, Septin2, Fdxacb1, Cfap68, Nufip2, Cdkn2d, Cbfa2t2, Alg14, Yju2, Dot1l,
Poc5, Mis18bp1, Ankrd13c, Scnm1, Lysmd1, Edem1, Wdr53, Pim1, Fbxo45, Atad2, Tmem41b, Rpl9, Lias, Gtf3c2, Bcl2l12, Atf4, Dcaf6, Add3, Gale, Phlpp1, Tmx2, Med19, Usp42, Ski, Supt4a,
Zranb3, R3hdm1, Wnk1, Ndufs8, Mcts2, Ube3c, Nectin2, Etv5, Vcl, Mrpl35, Dapk3, Cdiptos, Cdipt, Sdad1, Cdkn2aip, Zfp869, Ppp2r1a, Vps4a, Asf1a, Uvssa, Grpel1, Esyt1, Faf1, Rexo4, Ptprs,
Fmc1, Yju2b, Rab4b, Clpb, Dele1, Erlin2, Cdk7, Tspyl2, Srcap, Prrg2, Nosip, Fam90a1b, Cnot4, Apoo, Tbcb, Polr2i, Atad3a, Ndufs7, Ap2s1, Lancl2, Zmym2, Cxxc1, Usf3, Suco, H3f3b,
Swi5, Polr2e, Golga2, Rfx1, Ufsp2, Pip5k1a, Golga5, Cfap96, Uqcrq, Cep350, Isy1, Cdc42bpb, Mpc2, Polr3f, Dzank1, Thumpd3, Flad1, Commd1, Zbtb26, Rabgap1, Spa17, Siae, Cradd, Ints4, Rps21,
Nsun6, Arl5b, Rps3, Pkn2, Phrf1, Fam76b, Dnajb12, Cep57, Ranbp2, Ahctf1, Eif4a3, Cep85, Slc25a28, Cherp, Bcas3, Rheb, Gmfb, Akap11, Ubap2l, Ltap1, Tbck, Aimp1, Stag1, Dyrk1a, Utp3,
Hps5, Gtf2h1, Dhx16, Calr3, 1700030K09Rik, Puf60, Zfp41, Mark2, Rraga, Atxn2l, Hspa14, Cdnf, Rab5a, Itpr1, Birc2, Cops7a, Osbpl2, Ddx42, Ccdc47, Vamp3, Nbr1, L3hypdh, Jkamp, Brca1, Tmem126b,
1110004F10Rik, Tmem143, Syngr4, Paf1, Napa, Med29, Lsm6, Elp6, Topors, Tzmp1, Nudt2, Ntmt1, Kif24, Gtf2h4, Ube2b, Zfp444, Wdr43, Lrpprc, Ensa, Vta1, Srrt, Prkra, Ift38, 1700037C18Rik, Prkdc
